# junctional membrane complex

Organism: Homo sapiens
Source: Harmonizome dataset COMPARTMENTS Text-mining Protein Localization Evidence Scores
Set type: cellular component
Association: protein-cellular component associations from automated text-mining of biomedical literature
Measurement: association by text-mining

Complex formed in muscle cells between the membrane of the sarcoplasmic reticulum and invaginations of the plasma membrane (T-tubules). (Gene Ontology, GO_0030314)

Genes (75):
- JPH2 (junctophilin 2)
- JPH3 (junctophilin 3)
- JPH1 (junctophilin 1)
- SYPL2 (synaptophysin like 2)
- CASQ1 (calsequestrin 1)
- CASQ2 (calsequestrin 2)
- CACNA1S (calcium voltage-gated channel subunit alpha1 S)
- GJB1 (gap junction protein beta 1)
- GJA1 (gap junction protein alpha 1)
- GJD3 (gap junction protein delta 3)
- RYR1 (ryanodine receptor 1)
- MIP (major intrinsic protein of lens fiber)
- TRDN (triadin)
- KCNAB3 (potassium voltage-gated channel subfamily A regulatory beta subunit 3)
- QDPR (quinoid dihydropteridine reductase)
- CGNL1 (cingulin like 1)
- JPH4 (junctophilin 4)
- ASH1L (ASH1 like histone lysine methyltransferase)
- LSR (lipolysis stimulated lipoprotein receptor)
- PANX1 (pannexin 1)
- AKAP7 (A-kinase anchoring protein 7)
- GJD2 (gap junction protein delta 2)
- ARHGEF11 (Rho guanine nucleotide exchange factor 11)
- SHROOM2 (shroom family member 2)
- CELSR1 (cadherin EGF LAG seven-pass G-type receptor 1)
- CFAP74 (cilia and flagella associated protein 74)
- CGN (cingulin)
- PLPP6 (phospholipid phosphatase 6)
- GJC3 (gap junction protein gamma 3)
- MGAM (maltase-glucoamylase)
- ASPH (aspartate beta-hydroxylase)
- CDH5 (cadherin 5)
- SRL (sarcalumenin)
- MAGI2 (membrane associated guanylate kinase, WW and PDZ domain containing 2)
- GAS1 (growth arrest specific 1)
- TNIP1 (TNFAIP3 interacting protein 1)
- HRC (histidine rich calcium binding protein)
- NRXN1 (neurexin 1)
- TJP1 (tight junction protein 1)
- P2RY6 (pyrimidinergic receptor P2Y6)
- MOG (myelin oligodendrocyte glycoprotein)
- SLC1A6 (solute carrier family 1 member 6)
- BCHE (butyrylcholinesterase)
- VCL (vinculin)
- KCNN3 (potassium calcium-activated channel subfamily N member 3)
- CALM1 (calmodulin 1)
- METTL13 (methyltransferase 13, eEF1A N-terminus and K55)
- CTNND1 (catenin delta 1)
- ESPN (espin)
- GJB2 (gap junction protein beta 2)
- CALM3 (calmodulin 3)
- CALM2 (calmodulin 2)
- RYR2 (ryanodine receptor 2)
- STIM1 (stromal interaction molecule 1)
- SPTBN1 (spectrin beta, non-erythrocytic 1)
- CAV3 (caveolin 3)
- ASPN (asporin)
- NPEPPS (aminopeptidase puromycin sensitive)
- ATP2B1 (ATPase plasma membrane Ca2+ transporting 1)
- P2RX4 (purinergic receptor P2X 4)
- PAH (phenylalanine hydroxylase)
- P2RX1 (purinergic receptor P2X 1)
- RYR3 (ryanodine receptor 3)
- SPTAN1 (spectrin alpha, non-erythrocytic 1)
- FTL (ferritin light chain)
- FTH1 (ferritin heavy chain 1)
- P2RX2 (purinergic receptor P2X 2)
- MARCHF7 (membrane associated ring-CH-type finger 7)
- DNAH8 (dynein axonemal heavy chain 8)
- CNTNAP1 (contactin associated protein 1)
- FKBP1A (FKBP prolyl isomerase 1A)
- GJC1 (gap junction protein gamma 1)
- CEL (carboxyl ester lipase)
- KMT2A (lysine methyltransferase 2A)
- MYO7A (myosin VIIA)
